Organism: Drosophila melanogaster
Source: Alliance of Genome Resources disease annotations
Evidence codes: IEA electronic annotation

Associated genes (1):
- Fdh (Formaldehyde dehydrogenase): implicated via orthology, IEA based on ADH5 (Hsa)

Disease: AMED syndrome
A syndrome that is characterized by global developmental delay with impaired intellectual development, onset of bone marrow failure and myelodysplastic syndrome in childhood, and poor overall growth with short stature and that has material basis in homozygous or compound heterozygous mutation in the ADH5 gene on chromosome 4q accompanied by a specific homozygous or heterozygous allele in the ALDH2 gene (E504K) on chromosome 12q24. Defects in both of these genes are necessary for the disorder to manifest, consistent with digenic inheritance.
Identifier: DOID:0080952
Synonyms: AMEDS; AMED SYNDROME, DIGENIC; BMFS7; BONE MARROW FAILURE SYNDROME 7, DIGENIC
Parent terms: is a autosomal recessive disease; is a myelodysplastic syndrome; is a digenic disease; is a intellectual disability; is a Dwarfism; is a Developmental Disabilities
